Organism: Mus musculus
Source: miEAA, miRTarBase mature

microRNAs (7):
mmu-miR-3065-5p, mmu-miR-546, mmu-miR-709, mmu-miR-329-3p, mmu-miR-298-5p, mmu-miR-362-3p, mmu-miR-706

microRNA set: Dis3l
